Gene set: Androgen Receptor Genomic Signaling
Species: Homo sapiens
Database: Enrichr library Elsevier Pathway Collection
Set type: genes taking part in a curated pathway
Resource: http://www.transgene.ru/disease-pathways/

Genes (19):
PDE5A, HSD17B1, CCND1, HSD3B1, CYP17A1, AMH, DDX25, HSD3B2, HDAC3, PTGS2, CALR, KAT7, SRD5A1, FLNA, SULT1E1, TGFB1I1, NCOA4, AR, SPO11
